Organism: Homo sapiens
Source: Human Phenotype Ontology gene annotations

Genes with this phenotype in their diseases (2):
- DYSF (dysferlin): Dysferlin-related limb-girdle muscular dystrophy R2 (ORPHA:268, very rare)
- SEPTIN9 (septin 9): amyotrophic neuralgia (OMIM:162100)

Phenotype: Brachial plexus neuropathy
Identifier: HP:0045054
Parent terms: is a Abnormality of the brachial nerve plexus
